Organism: Bos taurus
Source: Gene Ontology annotations
Aspect: biological process
Evidence codes: IEA electronic annotation; ISS sequence or structural similarity

Genes annotated directly (1):
- MTTP (microsomal triglyceride transfer protein): involved in, IEA; ISS

Further genes annotated to more specific terms (11):
- APOE (apolipoprotein E)
- APOA1 (apolipoprotein A1)
- ABCA1 (ATP binding cassette subfamily A member 1)
- LPCAT3 (lysophosphatidylcholine acyltransferase 3)
- ABCA7 (ATP binding cassette subfamily A member 7)
- SOAT2 (sterol O-acyltransferase 2)
- CIDEB (cell death inducing DFFA like effector b)
- APOA2 (apolipoprotein A2)
- DGAT1 (diacylglycerol O-acyltransferase 1)
- APOB (apolipoprotein B)
- ACSL3 (acyl-CoA synthetase long chain family member 3)

GO term: plasma lipoprotein particle assembly
The non-covalent aggregation and arrangement of proteins and lipids to form a plasma lipoprotein particle.
Identifier: GO:0034377
Parent terms: is a protein-lipid complex assembly; is a plasma lipoprotein particle organization; part of regulation of plasma lipoprotein particle levels
Child terms with annotated genes: chylomicron assembly (1); very-low-density lipoprotein particle assembly (6); high-density lipoprotein particle assembly (5)
